Organism: Homo sapiens
Source: miEAA, GO Annotations indirect mature

microRNAs (75):
- hsa-miR-5010-5p
- hsa-miR-210-3p
- hsa-miR-6751-5p
- hsa-miR-19a-3p
- hsa-miR-335-5p
- hsa-miR-766-5p
- hsa-miR-6849-3p
- hsa-miR-6129
- hsa-miR-6851-5p
- hsa-miR-7111-5p
- hsa-miR-3926
- hsa-miR-4472
- hsa-miR-1321
- hsa-miR-4525
- hsa-miR-6127
- hsa-miR-939-5p
- hsa-miR-5698
- hsa-miR-92a-2-5p
- hsa-miR-6799-5p
- hsa-miR-6130
- hsa-miR-6856-5p
- hsa-miR-6870-5p
- hsa-miR-4311
- hsa-miR-1197
- hsa-miR-6787-5p
- hsa-miR-625-5p
- hsa-miR-3190-5p
- hsa-miR-6825-5p
- hsa-miR-27b-3p
- hsa-miR-324-3p
- hsa-miR-6873-5p
- hsa-miR-548s
- hsa-miR-377-3p
- hsa-miR-4739
- hsa-miR-339-5p
- hsa-miR-6827-5p
- hsa-miR-3689d
- hsa-miR-4651
- hsa-miR-4447
- hsa-miR-6842-5p
- hsa-miR-615-3p
- hsa-miR-23b-3p
- hsa-miR-4723-5p
- hsa-miR-663a
- hsa-miR-4510
- hsa-miR-6835-5p
- hsa-miR-23a-3p
- hsa-miR-1275
- hsa-miR-6134
- hsa-miR-3186-5p
- hsa-miR-19b-3p
- hsa-miR-149-5p
- hsa-miR-6758-5p
- hsa-miR-6876-5p
- hsa-miR-7110-5p
- hsa-miR-6820-5p
- hsa-miR-5680
- hsa-miR-608
- hsa-miR-4767
- hsa-miR-27a-3p
- hsa-miR-1233-3p
- hsa-miR-6803-5p
- hsa-miR-3202
- hsa-miR-24-3p
- hsa-miR-191-5p
- hsa-miR-1908-5p
- hsa-miR-6752-5p
- hsa-miR-4786-5p
- hsa-miR-130b-3p
- hsa-miR-4665-5p
- hsa-miR-7106-5p
- hsa-miR-6133
- hsa-miR-1343-5p
- hsa-miR-4756-5p
- hsa-miR-4476

microRNA set: ganglioside GT1b binding (GO:1905576)
